lymphangioma
Homo sapiens, Harmonizome dataset DISEASES Text-mining Gene-Disease Association Evidence Scores

Set type: disease
Association: gene-disease associations from automated text-mining of biomedical literature
Measurement: association by text-mining

Genes (76):
- PROX1 (prospero homeobox 1)
- F8 (coagulation factor VIII)
- HBA1 (hemoglobin subunit alpha 1)
- HBA2 (hemoglobin subunit alpha 2)
- PDPN (podoplanin)
- LYVE1 (lymphatic vessel endothelial hyaluronan receptor 1)
- FLT4 (fms related receptor tyrosine kinase 4)
- AFP (alpha fetoprotein)
- CD34 (CD34 molecule)
- MAST4 (microtubule associated serine/threonine kinase family member 4)
- CHRNG (cholinergic receptor nicotinic gamma subunit)
- EIF3M (eukaryotic translation initiation factor 3 subunit M)
- HIRA (histone cell cycle regulator)
- DSCAM (DS cell adhesion molecule)
- CHRND (cholinergic receptor nicotinic delta subunit)
- VEGFC (vascular endothelial growth factor C)
- RAPSN (receptor associated protein of the synapse)
- CLIC2 (CLIC family member 2)
- CLEC1B (C-type lectin domain family 1 member B)
- VEZF1 (vascular endothelial zinc finger 1)
- CHRNA1 (cholinergic receptor nicotinic alpha 1 subunit)
- OR5K1 (olfactory receptor family 5 subfamily K member 1)
- CALB2 (calbindin 2)
- RYK (receptor like tyrosine kinase)
- CHRNB1 (cholinergic receptor nicotinic beta 1 subunit)
- RAB23 (RAB23, member RAS oncogene family)
- CNTN1 (contactin 1)
- TP63 (tumor protein p63)
- IL17RC (interleukin 17 receptor C)
- VWF (von Willebrand factor)
- TAB1 (TGF-beta activated kinase 1 (MAP3K7) binding protein 1)
- DYRK1A (dual specificity tyrosine phosphorylation regulated kinase 1A)
- ITGA1 (integrin subunit alpha 1)
- DKK2 (dickkopf Wnt signaling pathway inhibitor 2)
- FOXF1 (forkhead box F1)
- ERCC6L (ERCC excision repair 6 like DNA helicase)
- PTPN11 (protein tyrosine phosphatase non-receptor type 11)
- SOX18 (SRY-box transcription factor 18)
- DOK7 (docking protein 7)
- WASF3 (WASP family member 3)
- DYNLRB1 (dynein light chain roadblock-type 1)
- IKBKG (inhibitor of nuclear factor kappa B kinase regulatory subunit gamma)
- PAPPA (pappalysin 1)
- RORA (RAR related orphan receptor A)
- TAF1 (TATA-box binding protein associated factor 1)
- SIGLEC10 (sialic acid binding Ig like lectin 10)
- KDR (kinase insert domain receptor)
- GBE1 (1,4-alpha-glucan branching enzyme 1)
- ACHE (acetylcholinesterase (Yt blood group))
- SYNE1 (spectrin repeat containing nuclear envelope protein 1)
- FOXC2 (forkhead box C2)
- OR10A4 (olfactory receptor family 10 subfamily A member 4)
- NIPBL (NIPBL cohesin loading factor)
- UROS (uroporphyrinogen III synthase)
- WT1 (WT1 transcription factor)
- CDIPT (CDP-diacylglycerol--inositol 3-phosphatidyltransferase)
- SRY (sex determining region Y)
- BCS1L (BCS1 ubiquinol-cytochrome c reductase complex chaperone)
- MAP2K1 (mitogen-activated protein kinase kinase 1)
- NUMBL (NUMB like endocytic adaptor protein)
- MRC1 (mannose receptor C-type 1)
- PTN (pleiotrophin)
- RELN (reelin)
- SLC2A1 (solute carrier family 2 member 1)
- VEGFA (vascular endothelial growth factor A)
- ITGA5 (integrin subunit alpha 5)
- PCNA (proliferating cell nuclear antigen)
- SDC2 (syndecan 2)
- HLA-DMA (major histocompatibility complex, class II, DM alpha)
- MCM8 (minichromosome maintenance 8 homologous recombination repair factor)
- KLF10 (KLF transcription factor 10)
- MECOM (MDS1 and EVI1 complex locus)
- COL2A1 (collagen type II alpha 1 chain)
- NOTCH1 (notch receptor 1)
- THBS1 (thrombospondin 1)
- PDGFRB (platelet derived growth factor receptor beta)
